Organism: Homo sapiens
Source: Alliance of Genome Resources disease annotations
Evidence codes: IAGP association of genotype and phenotype; IEA electronic annotation; IEP expression pattern; IMP mutant phenotype

Associated genes (2):
- HMBS (hydroxymethylbilane synthase): implicated via orthology, IEA based on Hmbs (Mmu) | implicated, IAGP PMID:9523350; IAGP PMID:9860299; IAGP PMID:8270256; 15 more
- ALAS2 (5'-aminolevulinate synthase 2): marker, IEP PMID:23650938

Disease: acute intermittent porphyria
An autosomal dominant porphyria that is due to a deficiency of HYDROXYMETHYLBILANE SYNTHASE in the LIVER, the third enzyme in the 8-enzyme biosynthetic pathway of HEME. Clinical features are recurrent and life-threatening neurologic disturbances, ABDOMINAL PAIN, and elevated level of AMINOLEVULINIC ACID and PORPHOBILINOGEN in the urine.
Identifier: DOID:3890
Synonyms: acute intermittent porphyrias; AIP; AIP - acute intermittent porphyria; hydroxymethylbilane synthase deficiency; PBGD deficiencies; PBGD Deficiency
Parent terms: is a acute porphyria; is a Hepatic Porphyrias
